GOCC_PTW_PP1_PHOSPHATASE_COMPLEX
Homo sapiens, MSigDB 2026.2.Hs, GO cellular component

PTW/PP1 phosphatase complex

Exact source: GO:0072357

Members (8):
- PPP1CA (protein phosphatase 1 catalytic subunit alpha)
- PPP1CB (protein phosphatase 1 catalytic subunit beta)
- PPP1CC (protein phosphatase 1 catalytic subunit gamma)
- PPP1R10 (protein phosphatase 1 regulatory subunit 10)
- PPP1R12A (protein phosphatase 1 regulatory subunit 12A)
- PRR3 (proline rich 3)
- TOX4 (TOX high mobility group box family member 4)
- WDR82 (WD repeat domain 82)
